Transcription factor: ZNF91 (zinc finger protein 91)
Species: Homo sapiens
Database: ChEA3 tissue library, liver
Content: genes co-expressed with the factor in samples of this tissue

Co-expressed genes (300):
ORC4, NEDD4, FSIP2, ASTN2, TMEM212, TBC1D8B, AC012513.4, ODF2L, ASB3, PBX1, AKAP5, GSG1, KPNA5, RP11-497H16.5, FTO, RASEF, CFAP54, LMX1B, C4orf36, GNRHR2, RP11-153M7.3, ELAPOR1, MIPOL1, TULP4, HTN1,
ZNF814, ZNF431, SFT2D2, PATJ, CPLANE1, ZNF793, BRWD1, CDKL5, ACBD7, ATP9B, OPHN1, LLNLR-304A6.2, ZNF552, PARP15, KB-1562D12.2, CYP4Z2P, FRK, CYSLTR1, RP11-124L9.2, ZNF43, WDPCP, ZNF587, SYNE2, XKR9, ZNF708,
PCDHA4, TMEM182, ZSCAN30, HERC2P8, HERC2P5, ZNF445, GRAMD4P8, VPS13B, MRTFB, ZNF264, FAM241A, SMAD2, PDZD2, SHPRH, SULT1B1, ZNF737, INTU, SYTL2, CLSTN2, NOPCHAP1, TRPS1, MAGI3, KLF8, RP11-255H23.2, CCSER1,
ITIH6, POTEI, ADAMTSL3, PHC3, SLC4A8, CAPN13, KMT2C, RPAP2, CTD-2046J7.1, SPC25, LPP, PROB1, KLHL33, ZNF8, SPDYE16, TFAP2A, HNRNPA1P14, ATF7IP, ARID2, NUFIP2, ZC3H11D, POLR2J3, RP11-346M5.1, LA16C-431H6.6, SYCP2,
TTC6, HMGN1P36, FBXL20, KAT6A, AL023806.1, FAM228B, SLC9A4, CEP126, RP11-402K9.1, SHISA9, GYG2P1, NSD3, RP11-124L9.1, CELSR1, ZNF124, ZNF506, MAB21L3, ZNF829, ZNF107, TMEM63C, AGO3, IRX5, ZNF587B, RP11-184J23.2, CCDC122,
SLC35E3, SRGAP3, GRAMD4P3, RSKR, CDC42EP3P1, AFF3, RPS6KA5, ARHGAP32, ZNF440, ZNF519, ZNF347, EPB41L4A, BCL2, BPTF, ZNF562, ZNF611, AKAP9, HCAR1, LDHAL6CP, ST6GALNAC2, KIAA1328, MYO6, ANKRD30B, PKNOX2, LINC02898,
ZNF382, UBN2, KIR3DX1, HELB, RP11-1264N5.1, ZNF714, GATA3, REXO1L1P, COL28A1, ZNF791, GK5, CDK12, RP11-10O17.1, USP8, CYB5R5, GUSBP3, PRLR, MED13L, NHSL2, SPDEF, RBM28, CTD-2245F17.3, FGF7P1, KAT6B, ANKRD36,
RP11-307A17.2, BLTP1, MBD5, ALDH3B2, RP5-1000K24.2, BAZ2B, ZNF626, ASH1L, ZNF766, PHF12, MLPH, MTRFR, AC004813.1, TMEM45A, LCLAT1, CHD9, SSH2, RP11-823P9.3, SLC60A2, RP11-9J18.1, SIDT1, TBC1D9, RAB6C, FGF13, TOGARAM2,
ZNF417, ZNF808, RNFT2, WTIP, RP11-512F24.1, ABCC11, WNK4, PGM5P2, ZNF101, TET2, MGAT4C, XRCC2, ZNF555, TBCK, ZNF609, ABCC12, SLC25A39P1, ZNF571, ZFP14, ANKRD36B, INPP4B, DDX50P1, LNPEP, ZBTB25, ATXN3,
ZBTB37, TNRC18P1, ARFGEF3, ANKRD17, LRRTM4, RPS20P22, REV3L, PRR36, CCDC125, INPP5J, RP5-996D20.3, KRTAP4-16, SLC15A2, ZNF329, ZNF585A, DPRXP4, RC3H1, RP11-169L17.3, CASZ1, MORC4, TBC1D32, HNRNPA3P11, CACNA1D, CRYBB2P1, SACK1F,
GOLGB1, ERBB4, EP300, TPO, RP11-47I22.4, NIPBL, KCTD9P5, ZNF678, DNAH14, LATS1, SRCAP, ARID1A, MTRNR2L6, CRACR2A, FAM227A, IKBKB, ATXN1, BLTP2, ZNF135, IZUMO2, LCOR, KMT2D, VPS13D, CHD6, SEPHS1P1,
ZNF26, CFAP69, CEP350, LRIG2, UTRN, NBPF6, SIPA1L3, ZNF649, ZNF138, ZNF480, SPATA31G1, ALMS1, INO80D, ATP10B, ZNF253, RP13-213K19.1, PCLO, PROCA1, ZNF493, SYT2, ZNF549, CSPG4P12, FAM27E2, MTND5P19, ARFGEF1
